Structure: 1st branchial arch maxillary-mandibular groove
Species: Mus musculus
Database: Alliance of Genome Resources curated wild-type expression
Identifier: EMAPA:16394
Parent terms: part of 1st branchial arch
Child terms with annotated genes: 1st branchial arch maxillary-mandibular groove ectoderm (1)
Aspect: anatomical structure

Genes expressed here (11):
- Aldh1a2 (aldehyde dehydrogenase family 1, subfamily A2): (TS17, RNA in situ) PMID:31940751; (TS17, RNA in situ) PMID:11472854
- Bmp4 (bone morphogenetic protein 4): (TS17, RNA in situ) PMID:19235731
- Cyp26a1 (cytochrome P450, family 26, subfamily a, polypeptide 1): (TS15, RNA in situ) PMID:12915310; (TS16, RNA in situ) PMID:11520679
- Fgf8 (fibroblast growth factor 8): (TS15, RNA in situ) PMID:19235731
- Foxl2 (forkhead box L2): (TS17, RNA in situ) PMID:24565867
- Foxn2 (forkhead box N2): (TS18, RNA in situ) PMID:12351180
- Meis2 (Meis homeobox 2): (TS14, RNA in situ) PMID:9337137
- Six2 (sine oculis-related homeobox 2): (TS17, RNA in situ) PMID:25889273
- Slit3 (slit guidance ligand 3): (TS17, RNA in situ) PMID:10349621
- Spry4 (sprouty RTK signaling antagonist 4): (TS17, RNA in situ) PMID:10330503
- Srf (serum response factor): (TS15, RNA in situ) PMID:25020278

Further genes annotated to more specific terms (1):
- Nav2 (neuron navigator 2)
